Set: hopx
Organism: Homo sapiens
Source: Harmonizome dataset GeneRIF Biological Term Annotations
Set type: biological term
Association: gene-biological term associations from literature-supported statements describing functions of genes
Measurement: association by literature curation
HOP homeobox. The protein encoded by this gene is a homeodomain protein that lacks certain conserved residues required for DNA binding. It was reported that choriocarcinoma cell lines and tissues failed to express this gene, which suggested the possible involvement of this gene in malignant conversion of placental trophoblasts. Studies in mice suggest that this protein may interact with serum response factor (SRF) and modulate SRF-dependent cardiac-specific gene expression and cardiac development. Multiple alternatively spliced transcript variants have been identified for this gene. [provided by RefSeq, Feb 2009] (NCBI Entrez Gene Database, 84525)

Genes (4):
- CD24 (CD24 molecule)
- CD44 (CD44 molecule (IN blood group))
- GATA6 (GATA binding protein 6)
- HOPX (HOP homeobox)
